MP_ABNORMAL_MATURE_B_CELL_NUMBER
Mus musculus, MSigDB 2026.2.Mm, Mammalian Phenotype Ontology

anomaly in the number of the mature form of B cells, a type of lymphocyte whose defining characteristic is the expression of an immunoglobulin complex

Exact source: MP:0013701

Members (303):
Bcl10, Prkcd, Adgrg3, Clec4d, Car9, Pkn1, Mfng, Ltb, Paxx, Rinl, Parp14, Igkc, Abcg8, Cebpe, Tnfrsf13b, Nfkb1, Bcl6, Hbs1l, Sfn, Fcmr, Pirb, Zfp574, Lnx1, St6gal1, Polg,
Sppl2a, Rorc, Ebf1, Il5ra, Tmem127, Clta, Zbtb1, Mir210, Pik3cd, Bmf, Tnip1, Dclre1c, Lrrc8a, Nfkb2, Cd79a, Gm5544, Stk4, Spns2, Itk, Apoe, Hax1, Lat, Niban3, Tnfsf15, Trex1,
Atp11c, Lmbr1l, Parvb, Tox2, Klhl6, Rassf5, Cdkn2b, Cd209a, Ighg1, Arhgef4, Rag1, Abl1, Madcam1, Nckap1l, Son, Irf8, Il10, Esr1, Bmal1, Msh2, Dph6, Xrcc5, Rag2, Efhd2, Nlrp1a,
Spi1, Rras2, Fgfr4, Ric1, Arpc1b, N4bp1, Ewsr1, Notch2, Ftx, Birc3, Lyn, Duoxa2, Flt3, Ydjc, Gimap1, Tnfsf11, Nfkbid, Magt1, Eps15, Maml1, Fen1, Dock2, Fcgr2b, Tank, Cd40,
Micu1, Npy1r, Il2rg, Plcl2, Mir155, Timp2, Lta, Foxp1, Ighg2c, Elk4, Ccdc171, Zeb1, Dock10, Cd59a, Cd209b, Dll1, Irf2, Arid3a, Rhof, Sytl1, Cttnbp2, Siglec1, Bst1, Ncf2, Mysm1,
Cd79b, Sash3, Avpr1a, Jak1, Ighm, Rgs1, Arhgap17, Aldh1l2, Pik3ap1, Tg, Dlk1, Cd6, Dtx1, Wbp1l, Klhl14, Cr2, Gimap5, Ms4a1, Nfkbib, Jak3, Tlr4, Unc93b1, Pbx1, Sh2d1a, Kdelr1,
Klrb1, Irf4, Cd19, Bach2, Dapp1, Ikzf1, Card11, Tnf, Gt(ROSA)26Sor, Inpp5d, Gnrh1, Sik3, Sh2b3, Bmi1, Blnk, Btk, Nedd9, Atm, Trp53bp1, Lilrb4a, Tnfrsf13c, Akap9, Ifng, Dock8, Traf3,
Ptpn22, Vav1, Zc3h12a, Vav2, S1pr2, Tlr7, Was, Cd84, Rragc, Clpp, Bcl2, Cd4, Myoz1, Git2, Zc3h12c, Tlr8, Fasl, Mir150, Fam72a, Nbn, Xrcc6, Sh2d3c, Dicer1, Eef1a2, Ptpn2,
Gpr183, Elmo1, Cxcr2, Tbrg1, Mir148a, Rasgrp1, Rgs13, Cog6, Aire, Cd72, Cyp19a1, Jchain, Arhgef1, Themis, Pgm3, Runx1, Ikbkb, Itgb2, Tnfrsf11a, Pik3r1, Il2, Cd81, Aff1, Diaph1, Bad,
Fam110b, Cyld, Nkx2-3, Samsn1, Bcl3, Ptprj, Rel, Zfp318, Ptpn6, Il2rb, Mtor, Traf3ip2, Pou2af1, Msi2, Map3k14, Prkcb, Gapt, Pdcd1, Fli1, Prdm1, Dock11, Ltbr, Aicda, Ifnb1, Pepd,
Il7r, Icos, Batf, Plcg2, Malt1, Bcl2l11, Tyrobp, Sh3bp2, Wipf1, Lair1, Ifih1, Bank1, Pdia6, Ptprc, Cxcr4, Cdh17, Pld4, Syk, Fnip1, Pfdn1, Nfkbia, Ikzf3, Sema4d, Cd22, Ets1,
Cd274, Ccr6, Arhgef6, Pou2f2, Pnp, Fbn1, Irf1, Cxcl13, Polb, Siglecg, Ackr3, Tnfsf13b, Stat1, Myb, Sh2b2, Pax5, Fas, Rac2, Tle4, Sting1, Tnfrsf17, Prkdc, Il6st, Cd5, Il21,
Rela, Galnt1, Igha
